Organism: Mus musculus
Source: miEAA, miRBase Seed family mature

microRNAs (1):
- mmu-miR-7675-5p

microRNA set: UUACGAA
